Organism: Saccharomyces cerevisiae
Source: YeastEnrichr
Each entry lists genes annotated to a Gene Ontology biological process.

positive regulation of reproductive process (GO:2000243): SNF2, CDC28, SWI5, SWI3, STE2, SWI1
regulation of organelle assembly (GO:1902115): NPR2, NPR3, PBP1, BCY1, CDC28, IML1, RAS2, DHH1
pyrimidine deoxyribonucleotide biosynthetic process (GO:0009221): CDC21, DCD1, YBR242W, CDC8, YGK1, DUT1
sucrose metabolic process (GO:0005985): SNF2, MAL12, SUC2, SWI3, SWI1, SNF6, MAL32, SNF5
regulation of cellular amino acid metabolic process (GO:0006521): CAR1, MET31, MET32, MET28, SKP2
tricarboxylic acid metabolic process (GO:0072350): IDH1, ARG1, IDH2, CIT2, CIT1, IDP2
indolalkylamine biosynthetic process (GO:0046219): HIS6, TRP5, TRP4, TRP3, TRP2, TRP1
threonine metabolic process (GO:0006566): THR4, THR1, HOM2, CHA1, GLY1, HOM3, HOM6, ILV1
negative regulation of hydrolase activity (GO:0051346): ROY1, SHE1, MUS81, HSP30, STF1, INH1
regulation of response to endoplasmic reticulum stress (GO:1905897): YAP1, SKN7, PMT4, YPT1, PMT1, PMT2
positive regulation of DNA-templated transcription, initiation (GO:2000144): GCN4, XRN1, SUB1, SPT16, DCP2
glyoxylate metabolic process (GO:0046487): LEU2, GOR1, DAL7, MLS1, CIT2, ICL1
leucine metabolic process (GO:0006551): BAT2, LPD1, LEU4, BAT1, LEU2, ARO10, LEU1, LEU9
negative regulation of transferase activity (GO:0051348): CDC13, CDC48, UFD4, UFD1, LAG2, NPL4, GAL80
nucleus localization (GO:0051647): JNM1, PAC1, SLK19, TOP1, ARP1
monovalent inorganic cation homeostasis (GO:0055067): NHX1, VHC1, PMA2, PMA1, VHS3, BTN2, NHA1
aspartate family amino acid metabolic process (GO:0009066): SAH1, ADI1, SAM2, THR1, SAM1, MET17, NIT3
cysteine metabolic process (GO:0006534): YML082W, YHR112C, STR3, STR2, CYS4, CYS3, MET17, HSU1
branched-chain amino acid metabolic process (GO:0009081): ILV6, BAT2, ILV5, BAT1, THR1, ILV2, ILV3
erythrose 4-phosphate/phosphoenolpyruvate family amino acid catabolic process (GO:1902222): PDC5, PDC6, PDC1, ARO10, THI3
indolalkylamine catabolic process (GO:0046218): PDC5, PDC6, PDC1, ARO10, THI3
alpha-amino acid catabolic process (GO:1901606): PDC5, SAH1, PDC6, LPD1, LAP3, PDC1, ARO10, THI3
negative regulation of mitotic nuclear division (GO:0045839): AMN1, CDC55, DBF4, PDS1, CDC7, BFA1, KEL2, KEL1
negative regulation of mitotic cell cycle phase transition (GO:1901991): AMN1, CDC55, DBF4, PDS1, CDC7, BFA1, KEL2, KEL1
progressive alteration of chromatin involved in replicative cell aging (GO:0001304): UTH1, SIR3, SIR4, PUF4, HDA1
heterochromatin organization (GO:0070828): SIR3, POL2, DLS1, SGF29, DPB2, DPB3, DPB4, GIC1
pyrimidine deoxyribonucleoside monophosphate biosynthetic process (GO:0009177): CDC21, DCD1, YBR242W, YGK1, DUT1
regulation of generation of precursor metabolites and energy (GO:0043467): PFK27, YLR345W, HAP1, HAP3, HAP2, TAR1, HAP5, HAP4
cyclic-nucleotide-mediated signaling (GO:0019935): PDE2, SGT1, BCY1, SOK1, PDE1, YVH1
positive regulation of glucose metabolic process (GO:0010907): SNF1, RDS2, PDC2, ERT1, SNF4, GSM1, SIP4
regulation of transposition (GO:0010528): SSL2, STE7, STE5, STE4, RAD3, STE11
nucleoside phosphate metabolic process (GO:0006753): HNT1, ADK1, NPP1, ADK2, NPP2
nucleobase metabolic process (GO:0009112): ADE2, ADE5, PHM8, ADO1, SDT1
nucleobase biosynthetic process (GO:0046112): URA8, URA7, SER1, MTD1, MIS1, ADE3, PHO2
positive regulation of gene expression, epigenetic (GO:0045815): HHO1, ELF1, RAP1, YTA7, TBF1, ADR1
cellular response to fatty acid (GO:0071398): OAF3, RTG3, RTG1, CST6, ADR1
response to oleic acid (GO:0034201): OAF3, RTG3, RTG1, CST6, ADR1
regulation of cellular ketone metabolic process by positive regulation of transcription from RNA polymerase II promoter (GO:0072366): SPT23, MCM1, MGA2, CAT8, ADR1
polyol biosynthetic process (GO:0046173): INO1, ARG82, KCS1, VIP1, PLC1, IPK1
inositol phosphate metabolic process (GO:0043647): ARG82, KCS1, VIP1, PLC1, IPK1, DDP1

Collection: GO Biological Process 2018
